otitis media
Homo sapiens, Harmonizome dataset HPO Gene-Disease Associations

A otitis which involves inflammation of the middle ear. (Human Disease Ontology, DOID_10754)

Link: http://compbio.charite.de/hpoweb/showterm?id=HP:0000388
Set type: phenotype
Association: gene-phenotype associations by mapping disease genes to disease phenotypes
Measurement: association by data aggregation

Genes (130):
FCGR3A ODAD2 MGP RPGR CFAP298 DNAI1 PIK3R1 DNAAF11 CD3E FGFR3 CD79B HIRA LRRC8A CHD7 ARVCF ZMYND10 DOCK8 NCF1 DRC2 TAP2 RAG2 NSD1 CYBB PRKCD FLNA
IL2RG ICOS TNFRSF13C CD19 CYBA NAA10 BAZ1B GNPTAB CCDC40 TP63 ELN DNAAF5 RUNX2 TBX4 CD81 NBN LBR TNFSF12 NCF2 NSD2 DRC1 CYP4F22 GP1BB JAGN1 NIPAL4
TGM1 USB1 SPAG1 AK2 DNAAF3 LETM1 DNAAF1 RAI1 FMR1 TBL2 NELFA SRCAP MS4A1 DNAI2 DCLRE1C UFD1 GTF2I SEMA3E DNAL1 HYAL1 PRTN3 IGHM DNAAF2 WAS GTF2IRD1
CD3D OFD1 COMT LIMK1 FBN1 ANKRD11 PNP KMT2D LRBA TBX1 RFC2 AGA STAT3 IDS PTPRC BPNT2 COL2A1 NFKB2 CLIP2 ROR2 BLNK BTK IL7R TCF3 ALMS1
FGFR2 RAG1 CR2 ALOX12B PTPN22 SLC35C1 ADAMTSL2 DHCR7 OCRL TBX2 ABCA12 CTLA4 NCF4 CD79A TAPBP UNC119 LIPN TNFRSF13B ACP5 IGLL1 GATA2 FLII HYDIN CCDC39 CFI
ODAD1 PCYT1A HLA-DPB1 WIPF1 TAP1
